Organism: Homo sapiens
Source: Enrichr library Rare Diseases AutoRIF ARCHS4 Predictions
Set type: genes associated with a disease
Resource: https://amp.pharm.mssm.edu/geneshot/

Genes (200):
ABCA2, ACTA1, ADGRL1, AGL, AKT1, ALDH3B2, AMPD1, ANAPC2, ANKRD23, APP, ARF3, ARHGAP35, ATN1, ATP11B, ATP2A1, ATP2A2, ATXN2L, ATXN7L3, BCL9L, BIN1, BLTP2, CA3, CACNA1S, CACNB1, CALM3,
CALML3, CASQ1, CDC42BPB, CDH1, CELSR2, CENPB, CEP170B, CHD3, CHD4, CIC, CKM, CLCA2, CNOT12, COBL, CORO6, CREBBP, DAB2IP, DDR1, DDX17, DGKZ, DHRS7C, DNAJB2, DNM2, DSC3, DSP,
DVL3, DYNC1H1, DYNLL2, EEF1A2, EIF4G1, EPN3, ESYT2, FAM168A, FAM168B, FBP2, FBRS, FBXL19, FOXO4, FYCO1, GIT1, GPD1L, GSE1, HECTD4, HERC2, HNRNPUL1, HNRNPUL2, HR, HSPB1, HSPB8, HTT,
HUWE1, IGSF3, ILRUN, INTS1, ITPK1, JUP, KDM2A, KDM3B, KDM5C, KIF1C, KLC2, KMT2D, KRT6B, LDB1, LMTK2, LMTK3, LSM14B, MACROD1, MAPK8IP3, MARK2, MAZ, MED13, MED13L, MFN2, MINK1,
MLLT6, MPRIP, MYADML2, MYBPC1, MYBPC2, MYH2, MYL1, MYLK2, MYO18A, MYOT, MYOZ1, NECTIN1, NEURL4, NFE2L1, NOP9, NUMA1, OBSCN, OGDH, P2RX2, PACSIN3, PCNX3, PKD1P1, PKP3, PLCG1, POLR2A,
PPFIA3, PPP1R9B, PPP3R1, PRKACA, PROB1, PRPF8, PRR12, PRRC2A, PRRC2B, PTPA, PYGM, RAB5B, RAD23B, RAI1, REXO1, RYR1, S100A1, SBF1, SCAF1, SCN4A, SEC16A, SEMA6C, SETD1B, SF1, SFN,
SH3GLB2, SHISA4, SKI, SLC25A23, SLC9A2, SMARCD2, SMTNL1, SNPH, SP1, SPTAN1, SPTBN2, SRCAP, SREBF2, SRRM2, SSH3, ST14, STRN, SUPT6H, SYNPO, SYPL2, TAOK2, TCF20, TEF, TLE5, TMEM132A,
TMEM63B, TMOD4, TNK2, TNNC2, TNNI2, TNNT3, TNPO2, TNRC18, TOM1L2, TRAF7, TRDN, TRRAP, TXLNB, UBTF, UCP3, UPF1, USP24, VIPR1, VPS13D, WDTC1, WNK1, YWHAG, ZER1, ZFP91, ZNF664

Gene list: Papillary eccrine adenoma
